# spermatogenic failure 56

Organism: Xenopus laevis
Source: Alliance of Genome Resources disease annotations
Evidence codes: IEA electronic annotation

A spermatogenic failure characterized by male infertility due to multiple morphologic abnormalities of the flagella with severely reduced sperm motility that has material basis in homozygous or compound heterozygous mutation in the DNAH10 gene on chromosome 12q24.31.

Associated genes (1):
- dnah10.L (dynein axonemal heavy chain 10 L homeolog): implicated via orthology, IEA based on DNAH10 (Hsa)

Identifier: DOID:0112336
Synonyms: DNAH10-RELATED CONDITION; SPGF56
Parent terms: is a autosomal recessive disease; is a spermatogenic failure
